Organism: Mus musculus
Source: Gene Ontology annotations
Aspect: biological process
Evidence codes: IEA electronic annotation; IMP mutant phenotype

Genes annotated directly (7):
- Dvl2: acts upstream of or within, IMP PMID:12421720
- Hoxa2 (homeobox A2): acts upstream of or within, IMP PMID:9367425
- Mafb (MAF bZIP transcription factor B): acts upstream of or within, IMP PMID:12701106
- Mllt3 (myeloid/lymphoid or mixed-lineage leukemia; translocated to, 3): acts upstream of or within, IMP PMID:12242306
- Msgn1 (mesogenin 1): acts upstream of or within, IMP PMID:11124811
- Mtf2 (metal response element binding transcription factor 2): involved in, IMP PMID:21059868
- Tigd5 (tigger transposable element derived 5): involved in, IEA

Further genes annotated to more specific terms (15):
Bmp4 Chrd Cobl Dll1 Ednra Hes5 Irx1 Irx2 Irx3 Meox1 Meox2 Nog Osr1 Ripply1 Six1

GO term: segment specification
The process in which segments assume individual identities; exemplified in insects by the actions of the products of the homeotic genes.
Identifier: GO:0007379
Parent terms: is a pattern specification process; part of segmentation
Child terms with annotated genes: somite specification (5); specification of segmental identity, head (5); specification of nephron tubule identity (5)
